# Paroxysmal atrial fibrillation

Organism: Homo sapiens
Source: Human Phenotype Ontology gene annotations

Episodes of atrial fibrillation that typically last for several hours up to one day and terminate spontaneously.

Genes with this phenotype in their diseases (24):
- ABCC9 (ATP binding cassette subfamily C member 9): atrial fibrillation, familial, 12 (OMIM:614050, 1/1)
- CASQ2 (calsequestrin 2): catecholaminergic polymorphic ventricular tachycardia 1 (OMIM:604772, 2/6)
- CSRP3 (cysteine and glycine rich protein 3): hypertrophic cardiomyopathy 12 (OMIM:612124, 1/8)
- EMD (emerin): dilated cardiomyopathy 3C (OMIM:301163, 1/1)
- GJA5 (gap junction protein alpha 5): atrial standstill 1 (OMIM:108770, 1/1)
- GNB2 (G protein subunit beta 2): sick sinus syndrome 4 (OMIM:619464, 3/11)
- HCN4 (hyperpolarization activated cyclic nucleotide gated potassium channel 4): sick sinus syndrome 2, autosomal dominant (OMIM:163800, 2/2)
- KCNA5 (potassium voltage-gated channel subfamily A member 5): atrial fibrillation, familial, 7 (OMIM:612240, 12/22)
- KCNE2 (potassium voltage-gated channel subfamily E regulatory subunit 2): familial atrial fibrillation 4 (OMIM:611493, 3/10)
- KCNH2 (potassium voltage-gated channel subfamily H member 2): short QT syndrome type 1 (OMIM:609620)
- KCNJ2 (potassium inwardly rectifying channel subfamily J member 2): short QT syndrome type 3 (OMIM:609622, 2/4); atrial fibrillation, familial, 9 (OMIM:613980, 3/7)
- KCNQ1 (potassium voltage-gated channel subfamily Q member 1): atrial fibrillation, familial, 3 (OMIM:607554, 4/6)
- LMNA (lamin A/C): congenital muscular dystrophy due to LMNA mutation (OMIM:613205, 1/5)
- LRP12 (LDL receptor related protein 12): oculopharyngodistal myopathy 1 (OMIM:164310, 1/3)
- MYL4 (myosin light chain 4): atrial fibrillation, familial, 18 (OMIM:617280, 2/6)
- PLN (phospholamban): hypertrophic cardiomyopathy 18 (OMIM:613874, 1/1)
- PRKAG2 (protein kinase AMP-activated non-catalytic subunit gamma 2): Wolff-Parkinson-White syndrome (OMIM:194200, 15/34)
- RYR2 (ryanodine receptor 2): catecholaminergic polymorphic ventricular tachycardia 1 (OMIM:604772, 2/6)
- SCN1B (sodium voltage-gated channel beta subunit 1): atrial fibrillation, familial, 13 (OMIM:615377, 2/2)
- SCN2B (sodium voltage-gated channel beta subunit 2): atrial fibrillation, familial, 14 (OMIM:615378, 2/2)
- SCN3B (sodium voltage-gated channel beta subunit 3): Brugada syndrome 7 (OMIM:613120, 1/3)
- SCN5A (sodium voltage-gated channel alpha subunit 5): familial atrial fibrillation 10 (OMIM:614022, 1/2)
- TBX5 (T-box transcription factor 5): Holt-Oram syndrome (ORPHA:392, frequent)
- TRDN (triadin): catecholaminergic polymorphic ventricular tachycardia 1 (OMIM:604772, 2/6)

Identifier: HP:0004757
Synonyms: Atrial fibrillation, paroxysmal; Intermittent atrial fibrillation; Paroxysmal AF
Parent terms: is a Atrial fibrillation
